Gene set: heparan sulfate proteoglycan biosynthetic process (GO:0015012)
Species: Caenorhabditis elegans
Database: WormEnrichr library GO Biological Process GeneRIF Predicted zscore
Set type: genes predicted for the term from their co-expression with genes already linked to it

Genes (200):
aat-3, afd-1, ajm-1, alg-1, apa-2, arrd-25, arrd-4, atf-2, atf-6, atg-2, atrn-1, attf-4, bed-2, bet-2, blmp-1, C06B8.7, C09F9.2, C14B9.2, C16H3.3, C46C2.2, C52B9.8, calu-1, cam-1, cbp-1, cdh-1,
cdh-3, cdh-4, cdh-5, cdh-9, ced-11, ceh-20, cfz-2, chd-3, chd-7, cht-1, chts-1, clec-78, cnt-2, coh-1, col-121, col-76, col-99, crb-1, cst-1, cutl-28, cwn-1, cwn-2, D2005.6, ddr-2, dep-1,
dex-1, dgn-1, din-1, dip-2, dlg-1, dnj-27, dpy-17, dpy-21, dpy-22, dpy-23, dpy-27, dys-1, eat-20, ebax-1, efn-4, egl-46, epg-7, epi-1, F10G8.8, F11D5.1, F14B4.1, F14B8.5, F46H5.4, F47G4.4, F52G3.1,
F53B3.5, fasn-1, fbn-1, fbxc-51, fln-2, frm-5.1, gei-4, gei-8, gldi-9, gogo-1, grdn-1, hbl-1, hlb-1, hmp-1, hsp-3, hst-3.2, hum-4, ifa-3, igcm-1, igcm-3, ina-1, inso-1, inx-3, jac-1, jmjd-3.1,
K09F5.6, klc-2, lam-1, lam-2, lam-3, ldb-1, let-268, let-526, lgl-1, lin-17, lrch-1, lrk-1, lron-11, lrp-2, ltd-1, mab-20, madd-2, magi-1, mbk-1, mec-8, mig-10, mig-15, mig-38, mig-6, myrf-2,
nab-1, ncam-1, ncx-3, nhr-25, nid-1, nlr-1, noah-1, noah-2, nsy-1, osg-1, pat-3, pdi-2, pha-4, pkn-1, plx-2, ptp-1, ptp-3, ptrn-1, pxd-1, R03E9.2, R03H10.2, R09E10.5, rga-9, rgl-1, rho-1,
rig-1, rsf-1, sax-3, scd-1, sdn-1, sec-16A.2, set-16, set-19, shn-1, skr-21, sma-1, sma-9, sor-1, spc-1, src-1, sup-26, sup-37, syd-2, syg-1, syg-2, sym-1, T09B4.5, T19C4.1, T26C12.3, tag-278,
ten-1, tln-1, toca-1, tsp-14, ttyh-1, uggt-1, unc-112, unc-44, unc-5, unc-70, unc-73, unc-83, unc-84, vab-10, vab-3, vav-1, W01C8.5, W03G11.4, Y39G10AR.11, Y64G10A.7, Y75B8A.6, zag-1, ZK287.1, zoo-1, ztf-6
